Organism: Danio rerio
Source: FishEnrichr library Phenotype GeneRIF Predicted zscore
Set type: genes predicted for the term from their co-expression with genes already linked to it

Genes (128):
cyp11a1.1 nipblb tbp cdt1 mapk14a cdk2 hdac1 aplnrb her7 arf5 tdgf1 tjp3 bmp2b pnrc2 dkc1 apela porcnl aurka fgfr1a fgf3 tbxta id1 lft2 fbl esco2
vangl2 ncaph vgll4l foxa3 foxi1 smarca4a elavl2 noto elavl1a ncapd2 sox32 snu13b her11 dvl2 prmt6 bms1 sox3 acvr1l desi2 metap2b cdc25b akap12b slc43a1a vox her1
irag2 ttk pak4 dkk1b ftr82 sae1 ddx27 hcfc1a gsc tbx16 elovl7b snai1a cyp26a1 rbpja etv5b klf17 st14a has2 ssrp1a rarab rbmx tnpo2a ror2 etv4 uhrf1
chrd ctnnb2 atp2b1a gdf3 med27 nanog pou5f3 rac1a dtl caprin2 snw1 racgap1 sox11b stm cdc6 chd7 mych tmprss4a cdh1 cnot8 brd2a ezh2 ctnna1 irx7 vrtn
galnt3 dhx16 sass6 pwp2h rrm2 wnt11 wnt8a grhl3 smad5 nucleolin fzd7b epb41l5 her5 lft1 mtrex bmp7a ccnd1 cfdp1 tp53 sall4 unga ddx39ab rad21a ctcf pnn
gspt1l asb11 sp1

Gene list: nodal signaling pathway
